Organism: Xenopus tropicalis
Source: Alliance of Genome Resources disease annotations
Evidence codes: IEA electronic annotation

Associated genes (5):
- eftud2 (elongation factor Tu GTP binding domain containing 2): implicated via orthology, IEA based on eftud2 (Dre)
- polr1b (polymerase (RNA) I polypeptide B): implicated via orthology, IEA based on polr1b (Dre)
- polr1c (RNA polymerase I and III subunit C): implicated via orthology, IEA based on polr1c (Dre)
- polr1d.2 (RNA polymerase I and III subunit D, gene 2): implicated via orthology, IEA based on polr1d (Dre)
- tcof1: implicated via orthology, IEA based on TCOF1 (Hsa), Tcof1 (Mmu)

Disease: Treacher Collins syndrome
A syndrome that is characterized by bilateral and symmetric downslanting palpebral fissures, malar hypoplasia, micrognathia, and external ear abnormalities.
Identifier: DOID:2908
Synonyms: Franceschetti syndrome; Mandibulofacial Dysostosis (MFD1); MFD1; TCS
Parent terms: is a autosomal dominant disease; is a syndrome; is a Mandibulofacial Dysostosis
Child terms with annotated genes: Treacher Collins syndrome 1 (1); Treacher Collins syndrome 2 (2); Treacher Collins syndrome 3 (1); Treacher Collins syndrome 4 (1)
